Transcription factor: da (daughterless)
Species: Drosophila melanogaster
Database: TFLink, small-scale evidence

Targets (16):
- E(spl)m8-HLH (Enhancer of split m8, helix-loop-helix): electrophoretic mobility shift assay [REDfly]; PMID 7958878, 20965965
- E(spl)m4-BFM (Enhancer of split m4, Bearded family member): electrophoretic mobility shift assay [REDfly]; PMID 20965965, 7590239
- ato (atonal): electrophoretic mobility shift assay [REDfly]; PMID 20965965, 24886829, 15525530
- Brd (Bearded): electrophoretic mobility shift assay [REDfly]; PMID 7958878, 20965965; electrophoretic mobility shift assay [REDfly]; PMID 7958878, 20965965
- E(spl)m2-BFM (Enhancer of split m2, Bearded family member): electrophoretic mobility shift assay [REDfly]; PMID 20965965, 10903170
- phyl (phyllopod): electrophoretic mobility shift assay [REDfly]; PMID 20965965, 25404315
- sca (scabrous): electrophoretic mobility shift assay [REDfly]; PMID 7958878, 20965965
- dap (dacapo): electrophoretic mobility shift assay [REDfly]; PMID 20965965, 17296729; electrophoretic mobility shift assay [REDfly]; PMID 20965965, 17296729
- E(spl)m7-HLH (Enhancer of split m7, helix-loop-helix): electrophoretic mobility shift assay [REDfly]; PMID 7958878, 20965965
- E(spl)m6-BFM (Enhancer of split m6, Bearded family member): electrophoretic mobility shift assay [REDfly]; PMID 20965965, 10903170
- ase (asense): electrophoretic mobility shift assay [REDfly]; PMID 8565819, 8324823, 20965965
- neur (neuralized): electrophoretic mobility shift assay [REDfly]; PMID 20965965, 30028887
- Ocho (ocho): electrophoretic mobility shift assay [REDfly]; PMID 20965965, 10903170
- sc (scute): electrophoretic mobility shift assay [REDfly]; PMID 20965965, 9649507
- ac (achaete): electrophoretic mobility shift assay [REDfly]; PMID 20965965, 1764999
- sens (senseless): electrophoretic mobility shift assay [REDfly]; PMID 14665671, 19004852, 20965965
